PD232621
Homo sapiens, Probes & Drugs

Targets (15):
- ALDH1A1 (aldehyde dehydrogenase 1 family member A1): biochemical pActivity 5.0
- FFP: biochemical pActivity 4.75
- HCRTR1 (hypocretin receptor 1): cellular pActivity 5.64
- HPGD (15-hydroxyprostaglandin dehydrogenase): biochemical pActivity 4.5
- HSD17B10 (hydroxysteroid 17-beta dehydrogenase 10): biochemical pActivity 5.45
- KMT2A (lysine methyltransferase 2A): biochemical pActivity 4.47
- MAPT (microtubule associated protein tau): biochemical pActivity 5.4
- MEN1 (menin 1): biochemical pActivity 4.47
- NPC1 (NPC intracellular cholesterol transporter 1): biochemical pActivity 5.4
- PHKA2 (phosphorylase kinase regulatory subunit alpha 2): biochemical pActivity 5.5
- PKM (pyruvate kinase M1/2): biochemical pActivity 4.75
- RAB9A (RAB9A, member RAS oncogene family): biochemical pActivity 5.5
- RORC (RAR related orphan receptor C): biochemical pActivity 5.0
- SKN-1: biochemical pActivity 5.01
- TP53 (tumor protein p53): biochemical pActivity 5.3
